# Levothyroxine

Organism: Homo sapiens
Source: Enrichr library MAGMA Drugs and Diseases
Set type: genes mapped to variants associated with a trait
Resource: https://github.com/nybell/drugsets/tree/main/DATA/GENESETS

Genes (9):
THRA, SERPINE1, TSHB, F9, THRB, PPARG, AHR, THBD, NFE2L2
